microRNA set: GO0006874 cellular calcium ion homeostasis
Species: Mus musculus
Database: miEAA, miRWalk GO mature

microRNAs (40):
mmu-let-7b-5p, mmu-let-7d-5p, mmu-miR-101b-3p, mmu-miR-103-3p, mmu-miR-107-3p, mmu-miR-122-5p, mmu-miR-124-3p, mmu-miR-136-5p, mmu-miR-149-5p, mmu-miR-15a-5p, mmu-miR-16-5p, mmu-miR-17-5p, mmu-miR-181a-1-3p, mmu-miR-181a-5p, mmu-miR-190a-5p, mmu-miR-195a-5p, mmu-miR-19b-3p, mmu-miR-210-3p, mmu-miR-223-3p, mmu-miR-24-3p, mmu-miR-26a-5p, mmu-miR-297a-5p, mmu-miR-298-5p, mmu-miR-301b-3p, mmu-miR-30e-5p,
mmu-miR-324-3p, mmu-miR-340-5p, mmu-miR-34a-5p, mmu-miR-34b-5p, mmu-miR-34c-5p, mmu-miR-362-5p, mmu-miR-425-5p, mmu-miR-449a-5p, mmu-miR-451a, mmu-miR-497a-5p, mmu-miR-503-5p, mmu-miR-541-5p, mmu-miR-758-3p, mmu-miR-7b-5p, mmu-miR-9-5p
